respiratory burst after phagocytosis
Homo sapiens, Gene Ontology annotations

A phase of elevated metabolic activity, during which oxygen consumption increases, that occurs in neutrophils, monocytes, and macrophages shortly after phagocytosing material. An enhanced uptake of oxygen leads to the production, by an NADH dependent system, of hydrogen peroxide (H2O2), superoxide anions and hydroxyl radicals, which play a part in microbiocidal activity.

Identifier: GO:0045728
Synonyms: metabolic burst after phagocytosis; oxidative burst after phagocytosis
Parent terms: is a respiratory burst involved in defense response
Aspect: biological process
Evidence codes: IEA electronic annotation; IMP mutant phenotype; ISS sequence or structural similarity; TAS traceable author statement

Genes annotated directly (3):
- CYBC1 (cytochrome b-245 chaperone 1): involved in, IMP PMID:30361506; ISS; IEA
- HCK (HCK proto-oncogene, Src family tyrosine kinase): involved in, TAS PMID:18538446
- TREM2 (triggering receptor expressed on myeloid cells 2): involved in, ISS (occurs in microglial cell); IEA
